Organism: Mus musculus
Source: Alliance of Genome Resources curated wild-type expression
Aspect: anatomical structure

Genes expressed here (1):
- Cdh2 (cadherin 2): (TS23, RNA in situ) PMID:21267068

Further genes annotated to more specific terms (1):
Pde8b

Structure: hindlimb digit 5 skin
Identifier: EMAPA:18128
Parent terms: part of hindlimb digit 5; part of hindlimb digit skin
Child terms with annotated genes: hindlimb digit 5 dermis (1)
